MP_ABNORMAL_LARGE_INTESTINE_GOBLET_CELL_MORPHOLOGY
Mus musculus, MSigDB 2026.2.Mm, Mammalian Phenotype Ontology

any structural anomaly of the glandular simple columnar epithelial cell found in the mucosal lining of the large intestine, whose primary function is to secrete gel-forming mucins, the major components of mucus

Exact source: MP:0013793

Members (24):
- Adamts18 (ADAM metallopeptidase with thrombospondin type 1 motif 18)
- Bdnf (brain derived neurotrophic factor)
- Btbd8 (BTB domain containing 8)
- Cftr (CF transmembrane conductance regulator)
- Cyrib (CYFIP related Rac1 interactor B)
- E2f4 (E2F transcription factor 4)
- Ednrb (endothelin receptor type B)
- Fam3d (FAM3 metabolism regulating signaling molecule D)
- Gimap5 (GTPase, IMAP family member 5)
- Gpa33 (glycoprotein A33 transmembrane)
- Igf2bp1 (insulin-like growth factor 2 mRNA binding protein 1)
- Il2 (interleukin 2)
- Klf4 (Kruppel-like transcription factor 4 (gut))
- Lep (leptin)
- Lpo (lactoperoxidase)
- Misp (mitotic spindle positioning)
- Ndst4 (N-deacetylase/N-sulfotransferase (heparin glucosaminyl) 4)
- Nfil3 (nuclear factor, interleukin 3, regulated)
- Nup35 (nucleoporin 35)
- Slc12a2 (solute carrier family 12, member 2)
- Slc9a8 (solute carrier family 9 (sodium/hydrogen exchanger), member 8)
- Tcf7l2 (transcription factor 7 like 2, T cell specific, HMG box)
- Tvp23b (trans-golgi network vesicle protein 23B)
- Zranb1 (zinc finger, RAN-binding domain containing 1)
